Gene set: Pulp
Species: Homo sapiens
Database: Enrichr library Jensen TISSUES
Set type: genes or proteins expressed in a tissue or cell type
Resource: http://tissues.jensenlab.org/

Genes (36):
- OMD (osteomodulin)
- ACP5 (acid phosphatase 5, tartrate resistant)
- EDA (ectodysplasin A)
- SPARC (secreted protein acidic and cysteine rich)
- CTSC (cathepsin C)
- NKX2-3 (NK2 homeobox 3)
- ITGAX (integrin subunit alpha X)
- TAC1 (tachykinin precursor 1)
- CD68 (CD68 molecule)
- KNG1 (kininogen 1)
- MMP20 (matrix metallopeptidase 20)
- PTPRC (protein tyrosine phosphatase receptor type C)
- NPS (neuropeptide S)
- DSPP (dentin sialophosphoprotein)
- MEPE (matrix extracellular phosphoglycoprotein)
- THEM4 (thioesterase superfamily member 4)
- MCAM (melanoma cell adhesion molecule)
- NES (nestin)
- AMELX (amelogenin X-linked)
- RUNX2 (RUNX family transcription factor 2)
- BMP7 (bone morphogenetic protein 7)
- P2RX3 (purinergic receptor P2X 3)
- SIGLEC1 (sialic acid binding Ig like lectin 1)
- MEG8 (maternally expressed 8, small nucleolar RNA host gene)
- TECR (trans-2,3-enoyl-CoA reductase)
- GJB6 (gap junction protein beta 6)
- DNAJB7 (DnaJ heat shock protein family (Hsp40) member B7)
- BMP2 (bone morphogenetic protein 2)
- DMP1 (dentin matrix acidic phosphoprotein 1)
- THY1 (Thy-1 cell surface antigen)
- IBSP (integrin binding sialoprotein)
- CD8A (CD8 subunit alpha)
- DLX3 (distal-less homeobox 3)
- HEXA (hexosaminidase subunit alpha)
- SLC16A8 (solute carrier family 16 member 8)
- SPP1 (secreted phosphoprotein 1)
